FAM135A
Homo sapiens, miEAA, miRTarBase mature

microRNAs (42):
hsa-let-7d-5p, hsa-miR-1277-5p, hsa-miR-1468-3p, hsa-miR-155-5p, hsa-miR-196a-5p, hsa-miR-196b-5p, hsa-miR-26b-5p, hsa-miR-32-5p, hsa-miR-331-5p, hsa-miR-335-5p, hsa-miR-374a-5p, hsa-miR-374c-3p, hsa-miR-3927-3p, hsa-miR-548a-5p, hsa-miR-548ab, hsa-miR-548ad-5p, hsa-miR-548ae-5p, hsa-miR-548ak, hsa-miR-548am-5p, hsa-miR-548ap-5p, hsa-miR-548aq-5p, hsa-miR-548ar-5p, hsa-miR-548as-5p, hsa-miR-548au-5p, hsa-miR-548ay-5p,
hsa-miR-548b-5p, hsa-miR-548bb-5p, hsa-miR-548c-5p, hsa-miR-548d-5p, hsa-miR-548h-5p, hsa-miR-548i, hsa-miR-548j-5p, hsa-miR-548n, hsa-miR-548o-5p, hsa-miR-548p, hsa-miR-548w, hsa-miR-548y, hsa-miR-559, hsa-miR-6509-5p, hsa-miR-6831-5p, hsa-miR-92a-3p, hsa-miR-92b-3p
